microRNA set: neuron projection development (GO:0031175)
Species: Rattus norvegicus
Database: miEAA, GO Annotations indirect mature

microRNAs (38):
rno-let-7d-5p, rno-miR-92a-3p, rno-miR-409a-3p, rno-miR-185-5p, rno-miR-350, rno-miR-144-3p, rno-let-7b-5p, rno-miR-26b-5p, rno-let-7a-5p, rno-miR-378a-3p, rno-miR-129-5p, rno-let-7d-3p, rno-miR-199a-5p, rno-miR-223-3p, rno-miR-138-5p, rno-miR-29b-3p, rno-miR-106b-5p, rno-miR-378a-5p, rno-let-7c-5p, rno-miR-351-5p, rno-miR-320-3p, rno-miR-21-5p, rno-miR-26a-5p, rno-miR-21-3p, rno-miR-214-3p,
rno-miR-290, rno-miR-133a-5p, rno-miR-382-5p, rno-miR-93-5p, rno-miR-124-3p, rno-miR-212-3p, rno-let-7i-5p, rno-miR-195-5p, rno-miR-141-3p, rno-miR-181d-3p, rno-miR-218a-5p, rno-miR-132-3p, rno-miR-216a-5p
